Organism: Caenorhabditis elegans
Source: Gene Ontology annotations
Aspect: molecular function
Evidence codes: IBA biological aspect of ancestor; IEA electronic annotation

Genes annotated directly (1):
- cox-10: enables, IEA; IBA

GO term: protoheme IX farnesyltransferase activity
Catalysis of the reaction: protoheme IX + (2E,6E)-farnesyl diphosphate + H2O = heme O + diphosphate.
Identifier: GO:0008495
Synonyms: haem O synthase activity; heme A:farnesyltransferase activity; heme O synthase activity; protohaem IX farnesyltransferase activity
Parent terms: is a prenyltransferase activity
